Factor: ZNF680 (zinc finger protein 680)
Species: Homo sapiens
Database: GTRD 20.06
Method: at least one ChIP-seq meta-cluster of the factor in the promoter, -1000 to +100 bp from the transcription start site

Bound genes (1006):
MANCR, HAPLN2, ENSG00000270282, RNU6-387P, TNFSF11, CYP1B1-AS1, RNF122, TIAL1, CREB5, AC084346.1, PGK1, ZNHIT1, ENSG00000188185, THUMPD3-AS1, AC092675.1, ARID5B, ENSG00000124593, ABCC8, VMP1, ABR, ADPRHL1, AP4S1, NAT1, TMEM184C, SNORD12C,
AP1S3, ENSG00000237786, AL353600.1, TIPARP, MAPT, PCGF3, TAF1, MAP6D1, AC114489.1, SNF8, AL358933.1, LY6K, RBM14, RNF207, FAM3C, PITPNM3, CD160, PAN2, TMEM167B, CASTOR3P, ENSG00000250115, AC124276.1, ENSG00000245281, HEXIM2, KIFC3,
IQCH-AS1, ENSG00000280242, LINC02846, PCYT2, IGHV3-6, LINC02043, LOC124900452, ENSG00000281548, UBE2B, CROCCP3, MED6, AC142472.1, ENSG00000237863, SCGN, NUP107, ENSG00000255780, RPL27, MUC1, MTCO3P12, GLDC, ENTPD1-AS1, AL391863.2, LETM2, RCAN1, HSD17B11,
PLXDC1, LIPA, JMJD4, RNU6-432P, H2BC4, PDZD8, NOLC1, ATP2B4, CHD3, TRIM15, ENSG00000188280, VPS51, PLEKHA2, MTF2, MTFMT, MALSU1, AL672277.1, PIPOX, ENSG00000230658, DONSON, ANAPC5, SMARCD2, ANKRD26P4, EPHX4, PABIR3,
FAM114A2, ZNF582-DT, SAMD9, ENSG00000226440, ZNF274, GDF5, HOXC13-AS, RPS20P17, UNC80, CWC25, TNRC6A, ALG10B, GLUD1P2, LRRC45, OR2U1P, AC064807.2, NOL6, CCDC149, PNP, AL050338.1, TMEM38B, BRAT1, LRRC27, OCIAD1, AC020910.5,
ENSG00000237552, ENSG00000253181, ZNF573, LINC01775, MIR570, ENSG00000229289, ANKRD36, MYO15A, MT-TR, ZNF875, RAD54L, ENSG00000274823, WDR36, TBC1D22A, LARP4, SPTBN4, ENSG00000271269, FAM151B, RBBP7, RPL37, MMUT, HNRNPL, CENPK, ZMYM4, ITM2BP1,
LSG1, SYDE2, AC119800.1, RABGEF1P2, ZNF567, ZFHX2, AL356289.1, LTBP4, RO60, ALDOA, CHRM1-AS1, FSTL1, ENSG00000280202, MGAT4A, DAP-DT, AC008799.2, GFOD1, JMJD7, RRN3P1, NOXA1, AL353708.3, KRT18P12, ERC2, STARD10, AC013480.1,
TIPIN, RUNDC3B, RPS4XP20, CDK5RAP1, ENKD1, RBM14-RBM4, KHNYN, NDUFAF1, ENSG00000235910, PTMS, ENSG00000278966, PSORS1C1, ZNF461, MIR4505, BSDC1, VAV3, LOC101929408, ZNF227, BEST3, CDRT8, LINC00662, NR2E3, ENSG00000259522, TACO1, HMGN4,
ENSG00000254111, COA6, HNRNPMP2, LINC02901, MIR5695, CLIP1, SOD1, CPAP, SEMA5B, SDHAP2, TBC1D14, AL049874.3, DRAM2, XCR1, RACGAP1, SMG9, IFT46, THAP10, ENSG00000275613, ARAP3, PLCE1, C1orf159, AL031767.1, AL078604.2, SDC4,
JPX, ERMP1, IL23A, KCNK1, HLA-DOA, MT-TL2, AP002433.1, SESN1, ENSG00000271040, HINT3, ENSG00000265428, LRFN3, SPATA17-AS1, ENSG00000254988, ENSG00000156273, ARHGAP32, ENSG00000229237, AC135050.5, TMEM181, B4GAT1, RAD51, ENSG00000222438, ZNF582, HMBOX1, ALDH7A1,
ENSG00000224505, PMS1, BCL9, SLMAP, CARMIL1, PLD1, CEP170, GPRC5A, MEGF10, KRT19P2, C17orf75, SPOPL, MFSD6, PPP1R3D, ENSG00000276784, ST7L, BEND6, AL359851.1, TCEAL1, SLC22A11, AC245748.3, TOR1AIP1, TASOR2, UGP2, CAPN9-AS1,
MC1R, PCLAF, IFTAP, NSRP1, ENSG00000279386, CISTR, ENSG00000275359, KLHL20, KMT2D, SYCE2, RABGAP1L, UPF2, ENSG00000263963, LINC01036, PIK3R4, ENSG00000159216, SQSTM1, SKAP2, ENSG00000270024, KHSRP, MIR557, SIKE1, RND2, ZMYND8, SF1,
EXD3, ENSG00000254274, TTC3, RAD17, SLC25A37, TRAF3IP3, STX18, CDC42SE1, CWF19L1, USP30, MT-ND4L, TASP1, ENSG00000216378, LOC105370769, CELSR3, MYO1C, LFNG, ATP11C, ACOT9, DNAJB6, NHSL2, SGK1, CACNA2D3, SLC27A6, CROCCP2,
STAT3, DST, AARS2, MT-TA, H2BC21, BCLAF3, GULP1, UCP2, PLEKHH2, ZNF780B, REXO4, ZNF442, ENSG00000152926, VBP1, ABCA8, ENSG00000230375, KDM5A, EMSY, RNF149, ENSG00000267321, AP001596.1, AL365295.1, NLGN1, YAP1-DT, NUTM2A-AS1,
ATP5MC3, SNRNP200, ENSG00000237617, CHMP1B2P, PHF12, BEX3, ZNF263, TSPEAR-AS1, PSME1, UTP14C, RMDN3, AC026353.1, OTUD6A, DNAAF1, ENSG00000276418, COA6-AS1, AC022164.1, CYP2A6, MIR762HG, INTS9, GLI3, FCHO2, AC010761.6, ARHGAP30, CSDE1,
NSA2, CBR3-AS1, ENSG00000274430, SLC9A1, SFRP2, B4GALT6, RPL26L1-AS1, ENSG00000244295, KATNB1, BRD2, LINC00939, FRA10AC1, KMT5C, ZNF445, ENSG00000234509, ENSG00000259349, TRIM11-AS1, LEKR1, HERC4, ENSG00000251131, IRS4, EXOSC2, CCDC77, DCLRE1C, TNS2,
ENSG00000280142, H2BC26, FIRRE, RNU6-1309P, SSBP1, ZNF570, TMED2, AL135999.3, SDCCAG8, INKA2, CLTC, OGG1, ENSG00000259433, TMEM63C, TENT5D, PKD1L2, MCF2, SNX14, ZNF354B, TMEM101, TMEM41A, RNU6-380P, ENSG00000233073, ENSG00000281311, SLC35A3,
AC005304.1, GPATCH3, MAHAC, SMG7, WEE2-AS1, TNFRSF10B, ENSG00000254427, SSTR5, SNUPN, AC006504.7, FYN, MCF2L2P1, DNPEP, RPL36, MRPL39, MIR3143, RAB21, USP47, GPR137, FBXO46, TTC1, EFCAB7, FOXA1, FBXW7, TOP3B,
MIR1302-3, ACE, FHIP1A-DT, BCL11B, SMG8, KIF2A, PRKG1, ENSG00000277830, EWSAT1, ENSG00000273272, PFN2, NKAPP1, ABCA3, MMACHC, TNR, ZNF879, TBX18, GLIS3, LTN1, IPO4, RNA5SP273, IER2, FES, GIT2, ENSG00000263453,
LINC01562, GNAL, AL121759.2, KLHL3, NCKAP5L, SCAF11, TFE3, CBLN3, SNU13, AC008572.1, AL359962.2, ENSG00000281613, MXI1, PPM1K, NDUFB8P1, MT-ND4, SMG7-AS1, PNRC1-DT, ERVMER34-1, GFM2, ZNF833P, PSMD3, ASAH1, ENPP3, ENSG00000279394,
DDX50, ZNF793, RNU7-143P, PLCB4, LENG8-AS1, TM2D1, LYSMD4, MYCBP2, TELO2, MTA3, SLCO2A1, ARF1, SSTR5-AS1, HARS2, RAVER2, AC007228.1, ENSG00000259418, ABCA9, Metazoa_SRP, BNIP3L, THG1L, UACA, RPL26L1, RNU6-847P, NAGPA,
SPATS2, TRIM11, ENSG00000249026, ZNFX1, TRIM25, RMP24P1, ENSG00000258017, EPCIP-AS1, KAT8, PLEKHM3, ENSG00000279259, CERCAM, TP53, ENSG00000231154, MRPS31P5, RALGDS, AC005332.4, CPM, P3H4, TPD52, TLX1, ENSG00000265342, AL353801.3, AURKAIP1, SNORD14E,
GSTCD, DCTN6-DT, MTO1, POU2F2, ANGPTL6, GPX3, LINC02366, THOC5, ITGB3BP, ZNF530, OCEL1, SERINC1, FRMD4A, ADAT2, MT-TN, RN7SKP6, ZSCAN5A-AS1, PLCXD1, BBS1, MTND5P11, ALG6, SCAMP3, DRC2, SNORD65C, TRAPPC3,
EGFLAM, ENSG00000249069, ZNF684, AGMAT, GPR19, AHI1, CTNNA3, SREK1IP1, LOC127814295, PFDN1, LINC00863, RNU6-619P, ECI1, PLAAT5, CCT5P1, ENSG00000233703, SNHG25, ENSG00000186301, GTSE1-DT, EXOSC3, MYL6, DEFB109F, H2BC12, LIMA1, ZNF337-AS1,
MIR4519, TTC4, TULP3, ENSG00000232022, DEK, ARL6IP5, OR13Z3P, LINC01345, LOC124909376, ZSCAN5A, BTG3-AS1, PHF23, KLHL27, SPSB1, ENSG00000180221, SDHAP4, CELSR1, RPL32P27, RNU4ATAC11P, ENSG00000260498, WDR11, MED23, PFKM, HHAT, KCNS3,
VDAC3, DDIT4, LGALS1, UTP3, ENSG00000145075, SLFN12, MT-TH, ORMDL1, DAGLB, PAFAH2, ENSG00000251537, TBC1D9B, ADA, RGS5, ZNF428, RNU4-15P, BAZ1A-AS1, SNAP47, ZSCAN16-AS1, FBXO28, ENSG00000253227, INTS14, GTSE1, CC2D2B, UCHL5,
RHOBTB3, ENSG00000233547, GATB, MAN2C1, PCDHGA8, ENSG00000283525, ANTKMT, TLCD1, TAF9, POLR1HASP, RNU4-2, TPMT, ZNF569, GBA1, GOLM2, SMAD4, DNA2, INTS12, ALG10, DUSP7, MTPN, RERE, ENSG00000249362, ZNF736, QSER1,
KRT42P, PEX3, C8orf44, CCDC183-AS1, PSMA2, ENSG00000275406, ENSG00000271849, AC009686.2, FABP5P3, NCKAP1L, EIF4A3, DENND2C, TEFM, MT-ND5, RN7SL567P, DCTN6, ENSG00000272443, ARL14EP, MORF4L2, POP4, RNU6-307P, TNN, SPEN, RRAS2, AURKB,
RBAKDN, TP53BP1, ABCA17P, ENSG00000229388, MT-TY, NBN, ENSG00000280212, CUL3, ENSG00000254929, STX18-AS1, ENSG00000213362, SPEG, TRIM44, BBS9, LIPG, CTNNA1, PLA2G4A, GNG4, ABTB3, SCFD1, HUWE1, AL136369.2, AC010271.2, DNAJB11, NME1,
CCT8, AC118553.1, WDR19, GABPB2, EPS15-AS1, ENSG00000250523, MPP7, TRIP4, ENSG00000261424, ANKFY1, ENSG00000223704, DYNLT5, HELZ, CEPT1, MYPN, DPY19L4, CENPX, MYLK3, ENSG00000268163, LAS1L, CWC27, AP3S2, MYOM2, SOCS3-DT, ZNF704,
A1BG, FNIP2, ELAVL2, AHI1-DT, ZNF239, SH2D6, RND1, AL512408.1, MSANTD4, LINC02541, PDXK, CERS6, C5orf34, ZNF221, H2BC1, WDR87, TICRR, BLVRB, COL1A2, LAMTOR4, BOLA1, RNF212-DT, LINC00668, ENSG00000250666, ENSG00000224059,
Y_RNA, COL4A5, OAT, ZNF318, HSDL1, AC062032.1, SSX2IP, KDM3B, RASSF4, PPM1J, LOC101929698, MFAP3, SCMH1, KLHL7, PHACTR3, AC027088.2, KRT36, DCAF8, ENSG00000215156, ENSG00000228612, NME9, BDNF, ERV3-1, AL645608.2, ENSG00000224040,
ADAR, NUDT6, SFXN1, VKORC1, DMAP1, DDX54, EFCAB14, RAI14, TXNIP, MVK, MLX, PLOD3, LYPLA2, SLC24A1, AVIL, ENSG00000228350, AC108488.1, AC135457.1, NEMF, CTTNBP2NL, ENSG00000233357, LAMA4, HARS1, BAD, APPBP2,
ZC3HC1, TMEM109, ENSG00000250519, PPP1R14C, SPIDR, BBLN, STK3, SIPA1L3, HEBP2, GTPBP2, KDM4A, SIPA1, ZNF829, SLC25A12, ZNF638, AQR, FAM151B-DT, ZBTB35, WNT8A, ENSG00000215158, COX6A1P6, PNRC1, MT-TC, MRPS30-DT, OR1X5P,
ENSG00000230021, SCN3B, ENSG00000271855, RNU6-788P, SCAMP2, A1BG-AS1, BMF, ANKRD40, ABLIM1, BCDIN3D-AS1, MAN2A1, DBF4B, DOHH, ENSG00000197582, TUBGCP3, TIAM1, SPATA1, CD247, RHOBTB2, SORT1, ENSG00000270330, MPLKIP, ZNF772, ATP6V0A1, ENSG00000235819,
NFATC4, TMEM242, CENPQ, AC013437.1, GLI1, AC114956.1, LOC100507250, YAP1, DHX16, AL022334.2, CCDC74A, LRP10, MED21, FAM66B, SEC24A, NUB1, AFG2A, STAT1, CACNA2D1, SBF2, DSTYK, COX16, BIRC7, ZNF212, LINC02987,
LRRC37A6P, TMBIM6, PWWP3A, AC022007.1, LOC124904974, TDP1, P4HTM, RFTN1, REPS1, SYT4, RPS8P5, NME1-NME2, H2BC13, ARRDC3, IL1RAP, THAP4, MT-TS2, HPRT1, TSLP, GTF2F1, B4GAT1-DT, ARK2N, AC124784.1, UXT, H4C16,
JAKMIP2-AS1, FNDC3A, PLEKHG2, ENSG00000232142, FKBP10, YWHAZ, NUF2, MTR, LOC400622, ACSF3, HNRNPH1, CAMK2D, ENSG00000282501, ENSG00000240761, TMEM177, GPC5-AS1, SNRNP27, MADD, ZNF609, MTERF1, TBCCD1, WDR11-DT, KLF15, HBP1, ABCB10,
SAMD4B, ISL2, PIGM, CS, BCL6B, ADAP2, CBX1, ITGB4, SUGCT, MIR5696, ANKUB1, ENSG00000254457, FRS3, FUNDC1, ENSG00000219930, MINDY3, ST8SIA2, FTCD, CENPL, AK6, LENG8, LRRC49, SLC16A12, FRMD7, MYL6B-AS1,
GRB2, EPB41L2, RGMB, TRCR1, GRAMD2B, ZNF282, TRIM38, MRPS30, ENSG00000268266, ENSG00000249863, TUBA1B, SNORA50C, AC023034.1, PAXBP1, NDUFS6P1, YIPF4, CCDC163, SNORD104, RAPGEF2, RPL30P6, GHR, ZNF181, MIR7-3HG, FHIP1A, MPHOSPH8,
PPP1R11, ZFAS1, CAPZA1, MIR1915, NEU1, ENSG00000267422
